Compound: BENZOTHIAZYL DISULFIDE
Species: Homo sapiens
Database: Probes & Drugs

Targets (23):
- ADORA3 (adenosine A3 receptor): cellular pActivity 6.58
- ADRA2A (adrenoceptor alpha 2A): cellular pActivity 6.26
- ADRA2B (adrenoceptor alpha 2B): cellular pActivity 6.96
- ADRA2C (adrenoceptor alpha 2C): cellular pActivity 6.2
- ALDH1A1 (aldehyde dehydrogenase 1 family member A1): biochemical pActivity 6.6
- ALOX15 (arachidonate 15-lipoxygenase): biochemical pActivity 5.7
- CCR2 (C-C motif chemokine receptor 2): cellular pActivity 5.82
- DRD1 (dopamine receptor D1): cellular pActivity 6.07
- DRD2 (dopamine receptor D2): cellular pActivity 5.47
- DRD3 (dopamine receptor D3): cellular pActivity 6.3
- FBP1 (fructose-bisphosphatase 1): covalent; biochemical pActivity 6.51
- FFP: biochemical pActivity 4.25
- HPGD (15-hydroxyprostaglandin dehydrogenase): biochemical pActivity 5.0
- HSD17B10 (hydroxysteroid 17-beta dehydrogenase 10): biochemical pActivity 5.0
- HTR1A (5-hydroxytryptamine receptor 1A): cellular pActivity 6.25
- HTR6 (5-hydroxytryptamine receptor 6): cellular pActivity 5.44
- MC5R (melanocortin 5 receptor): cellular pActivity 5.42
- OPRK1 (opioid receptor kappa 1): cellular pActivity 6.1
- OPRM1 (opioid receptor mu 1): cellular pActivity 5.7
- PDK1 (pyruvate dehydrogenase kinase 1): covalent; biochemical pActivity 6.42
- REP: biochemical pActivity 6.8
- RORC (RAR related orphan receptor C): biochemical pActivity 4.9
- SLC6A3 (solute carrier family 6 member 3): cellular pActivity 6.66
